# regulation of potassium ion transport (GO:0043266)

Organism: Caenorhabditis elegans
Source: WormEnrichr library GO Biological Process GeneRIF Predicted zscore
Set type: genes predicted for the term from their co-expression with genes already linked to it

Genes (200):
aat-5, abts-3, ace-2, acy-2, aex-3, amt-3, arcp-1, atln-2, bug-1, C03H5.6, C26D10.6, C34F6.10, cab-1, camt-1, cca-1, ccb-1, cccp-1, cdka-1, ceh-18, cest-19, cfi-1, cha-1, ckr-2, cla-1, clh-2,
clip-1, cpna-5, daf-37, daf-5, dgk-1, dgk-3, dgk-5, DH11.5, dlk-1, dmsr-1, dmsr-8, dop-1, dop-2, dop-5, dyc-1, dyn-1, eat-4, egl-10, egl-19, egl-2, egl-21, egl-8, exp-2, F10E7.9, F19C6.3,
F21D12.3, F28E10.1, F32B5.7, F54G2.1, fmil-1, frm-3, frm-8, gap-1, gar-1, gar-2, gbb-1, gbb-2, gfrl-1, glb-25, glc-3, glt-4, gpa-7, gpcp-1, grk-2, H10E21.5, H11E01.3, hda-4, hif-1, ida-1, ilcr-1,
inx-1, jip-1, jnk-1, jph-1, K05F1.6, kcc-2, kcnl-1, kcnl-3, kin-1, kin-2, kin-29, klp-4, kvs-3, lad-2, lec-3, lev-10, lfi-1, lgc-39, lgc-50, lgc-56, lge-1, lim-9, lin-14, lin-2, madd-4,
marc-5, mca-3, mec-1, mfsd-6, mgl-2, mgl-3, mig-39, mpz-1, mrp-1, nca-2, ncs-2, ncx-2, ncx-4, nep-11, nep-2, nep-21, nep-26, nhr-157, nlg-1, nrsn-1, nrx-1, nssp-70, olrn-1, pde-1, pde-4,
pde-6, pdfr-1, pghm-1, pitp-1, plc-1, pll-1, prhg-1, ptl-1, ptp-1, ptp-3, qui-1, rab-3, rbf-1, rgs-6, rhgf-1, rig-6, rimb-1, rpy-1, sad-1, saeg-1, scd-2, seb-3, shl-1, sipa-1, slo-1,
slo-2, sul-2, syd-1, T12A7.2, T23F2.2, T28D6.4, T28D6.5, tag-180, tax-6, tba-5, tbc-16, tmc-1, tom-1, tpa-1, trk-1, trp-2, twk-2, twk-39, tyra-3, unc-1, unc-10, unc-103, unc-104, unc-13, unc-14,
unc-16, unc-18, unc-2, unc-31, unc-36, unc-41, unc-43, unc-49, unc-53, unc-58, unc-64, unc-7, unc-73, unc-77, unc-79, unc-80, unc-9, W05F2.7, W05H12.1, xbx-5, Y54G2A.26, Y64G10A.7, ZC581.9, zfh-2, ZK265.7
